Organism: Mus musculus
Source: DIANA-TarBase v9

Targets supported by HITS-CLIP (10):
- Topbp1 (topoisomerase (DNA) II binding protein 1)
- Dlgap5 (DLG associated protein 5)
- Trip12 (thyroid hormone receptor interactor 12)
- Tnfaip1 (tumor necrosis factor, alpha-induced protein 1 (endothelial))
- Usp31 (ubiquitin specific peptidase 31)
- Ryk (receptor-like tyrosine kinase)
- Zfp367 (zinc finger protein 367)
- Sem1 (SEM1, 26S proteasome complex subunit)
- Rnf44 (ring finger protein 44)
- Gm10033 (predicted gene 10033)

microRNA: mmu-miR-466f
